GO term: macroautophagy
Species: Candida parapsilosis CDC317
Database: Gene Ontology annotations
Description: The autophagic process that proceeds via the formation of an autophagosome.
Identifier: GO:0016236
Parent terms: is a autophagy
Child terms with annotated genes: mitophagy (3); reticulophagy (2); autophagosome organization (1)
Aspect: biological process
Evidence codes: IEA electronic annotation

Genes annotated directly: acts upstream of or within, IEA (8):
- ATG9 (autophagy protein)
- CPAR2_500310 (uncharacterized protein)
- CPAR2_202960 (uncharacterized protein)
- AUT7 (ubiquitin-like protein)
- CPAR2_207470 (uncharacterized protein)
- CPAR2_109910 (uncharacterized protein)
- CPAR2_802300 (cysteine protease)
- ATG15 (triglyceride lipase)

Further genes annotated to more specific terms (4):
- ATG1 (serine/threonine protein kinase)
- CPAR2_106190 (uncharacterized protein)
- CPAR2_500450 (uncharacterized protein)
- SNX4 (Snx4p)
